GO term: sodium:iodide symporter activity
Species: Danio rerio
Database: Gene Ontology annotations
Description: Enables the transfer of a solute or solutes from one side of a membrane to the other according to the reaction: iodide(out) + Na+(out) = iodide(in) + Na+(in).
Identifier: GO:0008507
Synonyms: sodium/iodide symporter activity
Parent terms: is a iodide transmembrane transporter activity; is a monoatomic anion:sodium symporter activity
Aspect: molecular function
Evidence codes: IDA direct assay

Genes annotated directly (1):
- slc5a5 (solute carrier family 5 member 5): enables, IDA PMID:32084174
